# nucleolar large rRNA transcription by RNA polymerase I

Organism: Rattus norvegicus
Source: Gene Ontology annotations
Aspect: biological process
Evidence codes: IBA biological aspect of ancestor; IEA electronic annotation; ISO sequence orthology

The synthesis of the large ribosomal RNA (rRNA) transcript which encodes several rRNAs, e.g. in mammals 28S, 18S and 5.8S, from a nuclear DNA template transcribed by RNA polymerase I.

Genes annotated directly (4):
- Taf1b (TATA-box binding protein associated factor, RNA polymerase I subunit B): involved in, IBA
- Polr1e (RNA polymerase I subunit E): involved in, IEA; ISO
- Tcof1 (treacle ribosome biogenesis factor 1): acts upstream of or within, ISO | involved in, IBA
- Polr1a (RNA polymerase I subunit A): involved in, IBA

Identifier: GO:0042790
Synonyms: transcription of nuclear large rRNA transcript from RNA polymerase I promoter; transcription of nuclear rRNA large Pol I transcript; transcription of nucleolar large rRNA by RNA polymerase I
Parent terms: is a transcription by RNA polymerase I; is a rRNA transcription
